Relations of Homo sapiens CACNG8 in curated interaction databases, through Pathway Commons

CACNG8 interacts with BCCIP (BioGRID) [PMID 33961781]; CLTCL1 (BioGRID) [PMID 33961781]; DIS3L2 (BioGRID) [PMID 33961781]; FAAP100 (BioGRID) [PMID 33961781]; GRIA1 (BioGRID) [PMID 20805473]; HNRNPH1 (BioGRID) [PMID 26760575]; IGSF21 (BioGRID) [PMID 33961781]; LRRC1 (BioGRID) [PMID 33961781]; MRS2 (BioGRID) [PMID 33961781]; TUBB8 (BioGRID) [PMID 33961781]; VPS18 (BioGRID) [PMID 33961781].